HP_COILED_SPERM_FLAGELLA
Homo sapiens, MSigDB 2026.2.Hs, Human Phenotype Ontology

Coiled sperm flagella. Sperm cells whose flagella are twisted (coiled). [PMID:28552195]

Exact source: HP:0032560

Members (40):
AK7 AK9 AKAP3 ARMC2 CATIP CCDC146 CFAP206 CFAP251 CFAP43 CFAP44 CFAP47 CFAP54 CFAP57 CFAP58 CFAP61 CFAP65 CFAP69 CFAP74 CFAP91 CYLC1 DNAH1 DNAH10 DNAH12 DNAH17 DNAH2
DNAH7 DNAH8 DNHD1 DRC1 FSIP2 KCNU1 LRRC23 QRICH2 SPACA1 SPEF2 SSX1 STK33 TTC29 USP26 WDR19
